# MP_DECREASED_SOCIAL_NOVELTY_PREFERENCE

Organism: Mus musculus
Source: MSigDB 2026.2.Mm, Mammalian Phenotype Ontology

reduction in the time spent with or preference for interactions with a novel individual of the same species versus with a familiar individual of the same species

Members (15):
Arid1b, Capza2, Col6a5, Frrs1l, Gabrb3, Gigyf1, Hgsnat, Miga2, mt-Nd6, Nr2f1, Ntrk1, Plau, Pqbp1, Supt16, Taok1

Exact source: MP:0014416
